GO term: positive regulation of leukocyte adhesion to arterial endothelial cell
Species: Homo sapiens
Database: Gene Ontology annotations
Description: Any process that activates or increases the frequency, rate or extent of leukocyte adhesion to arterial endothelial cell.
Identifier: GO:1904999
Synonyms: up regulation of leukocyte adhesion to arterial endothelial cell; up-regulation of leukocyte adhesion to arterial endothelial cell; upregulation of leukocyte adhesion to arterial endothelial cell
Parent terms: is a positive regulation of leukocyte adhesion to vascular endothelial cell; is a regulation of leukocyte adhesion to arterial endothelial cell
Regulates: positively regulates leukocyte adhesion to arterial endothelial cell
Aspect: biological process
Evidence codes: IDA direct assay; IEA electronic annotation; IMP mutant phenotype; ISS sequence or structural similarity

Genes annotated directly (5):
- MIR92A1 (microRNA 92a-1): involved in, IMP (part of cellular response to tumor necrosis factor) PMID:22267480
- TNF (tumor necrosis factor): involved in, IDA PMID:22267480
- EFNB2 (ephrin B2): involved in, IMP PMID:26552760
- ALOX5 (arachidonate 5-lipoxygenase): involved in, ISS; IEA
- EPHA4 (EPH receptor A4): involved in, IMP PMID:26552760
